Organism: Rattus norvegicus
Source: Rat Genome Database disease ontology annotations
Evidence codes: ISO sequence orthology

Genes annotated directly (2):
- Slc4a1 (solute carrier family 4 member 1 (Diego blood group)): ISO from CTD; ISO from OMIM; ISO from ClinVar PMID:10745622
- Abcb6 (ATP binding cassette subfamily B member 6): ISO from CTD; ISO from OMIM; ISO from ClinVar PMID:25741868

Disease: Pseudohyperkalemia, Familial, 2, due to Red Cell Leak
Identifier: DOID:9008560
Synonyms: CHC; Cryohydrocytosis; CRYOHYDROCYTOSIS, MILD; PSEUDOHYPERKALEMIA CARDIFF; PSEUDOHYPERKALEMIA CHISWICK; PSEUDOHYPERKALEMIA EAST LONDON
Parent terms: is a Hyperkalemia
